Organism: Homo sapiens
Source: Enrichr library Rare Diseases GeneRIF ARCHS4 Predictions
Set type: genes associated with a disease
Resource: https://www.ncbi.nlm.nih.gov/gene/about-generif

Genes (200):
CYP4F3, RIPOR2, TMEM71, GLIPR2, CD300LB, DAPP1, STK40, NAMPT, TMEM127, TMBIM1, MGAT1, CXCR1, PIK3R5, MINDY1, RASSF5, TNFRSF14, BCL3, SECTM1, FPR1, TLR1, SIGLEC5, RNF149, CAVIN2, PILRA, ALOX5,
NOD2, CD1D, ARPC1B, ARHGAP30, PLCB2, AC018755.18, WAS, FGL2, LILRA1, LRP10, RASSF2, RGS10, RARA, GPSM3, FMNL1, STXBP2, GLT1D1, ADGRE1, LYN, HLA-E, ARHGAP27, SBNO2, HACD4, AQP9, ARRB2,
TMEM140, LILRB3, TREM1, PTPRC, THEMIS2, TPP1, LAPTM5, CXCR2P1, RHOG, RXRA, TCIRG1, SELPLG, WIPF1, GNAI2, GBP2, PTPRJ, VSIR, LIMS1, NPL, CASP1, MCL1, TNFRSF10C, SHKBP1, LRRC25, LILRA2,
APBB1IP, TNFRSF1B, FYB1, PLBD1, NCOA4, SIRPB2, C5AR1, TLN1, DPEP2, MXD1, PTAFR, ABTB1, EHBP1L1, SMAP2, CHST15, TLR2, TREML1, TAP1, TLR8, HCLS1, HLA-A, VNN2, NLRC5, TREML3P, TBXAS1,
IL17RA, JAML, TREML2, TXNIP, CD302, CTD-3214H19.16, SLC46A2, FPR2, MYO1F, OSCAR, CLEC12A, APOBR, LCP2, IL6R, NCF1B, LILRB2, FGR, BCL6, ITGAX, GP9, ARAP1, SIGLEC14, CTSA, CFP, GRAP2,
EVI2B, TUBB1, ITM2B, RUFY1, TGFB1, KCNE3, PLEKHO2, NBEAL2, LCP1, P2RY13, SIGLEC9, TNFRSF1A, EFHD2, ZDHHC18, PADI4, HRH2, MSRB1, R3HDM4, STAT3, PROK2, TAGLN2, RASGRP4, CABP5, TREML4, CLEC7A,
MAX, LITAF, PPP1R18, LRG1, CXCR2, SAMHD1, HLA-C, RGS18, ADGRE5, CSF2RB, UNC13D, NLRC4, NFAM1, CCR1, CDC42SE1, CYTH4, CD4, CTDSP1, ADAM8, MOB3C, CPPED1, DYSF, IRAK3, MPEG1, MNDA,
AP5B1, SIRPB1, BTN3A1, CYBB, FCGR2C, PRKCD, AOAH, LILRA6, LIPN, NCF2, ADGRE2, ELF4, PTPN18, VASP, CLEC4E, STX11, HLA-B, SPI1, STAT6, GMIP, HCK, CEACAM3, CTSS, ACSL1, NADK

Set: Cyclic thrombocytopenia
